chr13 63300484 63301275
Mus musculus, miEAA, miRBase Cluster precursor

microRNAs (4):
mmu-mir-23b, mmu-mir-24-1, mmu-mir-27b, mmu-mir-3074-1
